Organism: Homo sapiens
Source: KEA3, PhosphoSitePlus 2021 library
Content: substrates from PhosphoSitePlus

Substrates (46):
BRAF, TBCB, KIF2C, STMN1, CTBP1, ILK, FXR1, PXN, ITGB3BP, DYNLL1, LIMK1, SNAI1, PCBP1, PGAM1, RAF1, MORC2, HACE1, PLK1, MAP2K1, PA2G4, VIM, MYLK, ESR1, ARHGEF2, GNAZ,
PGM1, ATG5, FLNA, CTTN, CRK, AURKA, PREX2, RUNX3, BAD, H3C1, SNAI2, ARPC1B, ELF3, MAP3K1, NF2, SPEN, MYL9, ARHGDIA, CTNNB1, PAK1, GIT1

Kinase: PAK1 (p21 (RAC1) activated kinase 1)
